response to nutrient (GO:0007584)
Homo sapiens, miEAA, GO Annotations indirect mature

microRNAs (216):
hsa-let-7c-5p, hsa-let-7e-5p, hsa-miR-1-3p, hsa-miR-100-5p, hsa-miR-101-3p, hsa-miR-103a-2-5p, hsa-miR-103a-3p, hsa-miR-107, hsa-miR-1224-3p, hsa-miR-1226-5p, hsa-miR-1237-5p, hsa-miR-124-3p, hsa-miR-1245a, hsa-miR-1256, hsa-miR-125a-5p, hsa-miR-128-3p, hsa-miR-1304-3p, hsa-miR-1307-3p, hsa-miR-130a-3p, hsa-miR-130b-3p, hsa-miR-1343-5p, hsa-miR-138-5p, hsa-miR-141-3p, hsa-miR-144-3p, hsa-miR-148b-3p,
hsa-miR-155-5p, hsa-miR-15a-5p, hsa-miR-15b-5p, hsa-miR-16-5p, hsa-miR-181b-5p, hsa-miR-1827, hsa-miR-1908-5p, hsa-miR-1910-3p, hsa-miR-192-5p, hsa-miR-193a-5p, hsa-miR-193b-5p, hsa-miR-195-5p, hsa-miR-196b-5p, hsa-miR-199a-3p, hsa-miR-200a-3p, hsa-miR-20a-5p, hsa-miR-20b-5p, hsa-miR-211-3p, hsa-miR-212-5p, hsa-miR-215-5p, hsa-miR-218-5p, hsa-miR-222-3p, hsa-miR-224-5p, hsa-miR-23a-3p, hsa-miR-2467-3p,
hsa-miR-26a-5p, hsa-miR-27a-3p, hsa-miR-27b-3p, hsa-miR-30a-5p, hsa-miR-30b-5p, hsa-miR-30c-5p, hsa-miR-30d-5p, hsa-miR-30e-5p, hsa-miR-3121-5p, hsa-miR-3126-5p, hsa-miR-3150b-3p, hsa-miR-3153, hsa-miR-3154, hsa-miR-3170, hsa-miR-3179, hsa-miR-3180, hsa-miR-3180-3p, hsa-miR-3183, hsa-miR-3188, hsa-miR-3191-5p, hsa-miR-3196, hsa-miR-326, hsa-miR-330-5p, hsa-miR-34c-3p, hsa-miR-3612,
hsa-miR-3616-3p, hsa-miR-3619-3p, hsa-miR-3663-5p, hsa-miR-3680-5p, hsa-miR-371a-5p, hsa-miR-371b-5p, hsa-miR-372-5p, hsa-miR-373-3p, hsa-miR-373-5p, hsa-miR-377-5p, hsa-miR-378a-5p, hsa-miR-3937, hsa-miR-3960, hsa-miR-3977, hsa-miR-424-5p, hsa-miR-4252, hsa-miR-4257, hsa-miR-4270, hsa-miR-4271, hsa-miR-4284, hsa-miR-4287, hsa-miR-432-5p, hsa-miR-4328, hsa-miR-4428, hsa-miR-4441,
hsa-miR-4463, hsa-miR-4488, hsa-miR-4530, hsa-miR-455-3p, hsa-miR-4638-5p, hsa-miR-4668-5p, hsa-miR-4688, hsa-miR-4694-3p, hsa-miR-4697-5p, hsa-miR-4706, hsa-miR-4721, hsa-miR-4723-3p, hsa-miR-4731-5p, hsa-miR-4740-3p, hsa-miR-4746-3p, hsa-miR-4749-5p, hsa-miR-4757-5p, hsa-miR-4761-3p, hsa-miR-4776-5p, hsa-miR-4784, hsa-miR-4798-3p, hsa-miR-486-3p, hsa-miR-496, hsa-miR-497-5p, hsa-miR-5001-3p,
hsa-miR-5093, hsa-miR-512-5p, hsa-miR-518c-5p, hsa-miR-520c-3p, hsa-miR-526b-5p, hsa-miR-541-5p, hsa-miR-548c-3p, hsa-miR-552-3p, hsa-miR-5584-5p, hsa-miR-5694, hsa-miR-5702, hsa-miR-583, hsa-miR-6077, hsa-miR-6079, hsa-miR-6090, hsa-miR-6124, hsa-miR-616-5p, hsa-miR-625-5p, hsa-miR-627-5p, hsa-miR-640, hsa-miR-650, hsa-miR-651-3p, hsa-miR-6511a-3p, hsa-miR-6511a-5p, hsa-miR-6511b-3p,
hsa-miR-6513-3p, hsa-miR-6516-5p, hsa-miR-663a, hsa-miR-671-5p, hsa-miR-6715a-3p, hsa-miR-6715b-3p, hsa-miR-6729-3p, hsa-miR-6733-5p, hsa-miR-6734-5p, hsa-miR-6739-5p, hsa-miR-6741-3p, hsa-miR-6743-5p, hsa-miR-6744-3p, hsa-miR-6754-5p, hsa-miR-6757-3p, hsa-miR-6764-3p, hsa-miR-6769b-3p, hsa-miR-6772-5p, hsa-miR-6777-5p, hsa-miR-6778-3p, hsa-miR-6787-5p, hsa-miR-6790-3p, hsa-miR-6791-3p, hsa-miR-6807-5p, hsa-miR-6813-3p,
hsa-miR-6816-5p, hsa-miR-6817-3p, hsa-miR-6821-3p, hsa-miR-6824-3p, hsa-miR-6828-5p, hsa-miR-6829-3p, hsa-miR-6834-5p, hsa-miR-6836-3p, hsa-miR-6838-5p, hsa-miR-6843-3p, hsa-miR-6848-3p, hsa-miR-6855-5p, hsa-miR-6873-5p, hsa-miR-6875-5p, hsa-miR-6878-3p, hsa-miR-6885-3p, hsa-miR-6889-5p, hsa-miR-6890-3p, hsa-miR-6892-3p, hsa-miR-7-5p, hsa-miR-7151-3p, hsa-miR-7155-5p, hsa-miR-744-5p, hsa-miR-764, hsa-miR-7850-5p,
hsa-miR-8072, hsa-miR-8079, hsa-miR-8081, hsa-miR-873-3p, hsa-miR-877-3p, hsa-miR-922, hsa-miR-92a-3p, hsa-miR-92b-3p, hsa-miR-92b-5p, hsa-miR-935, hsa-miR-937-5p, hsa-miR-939-5p, hsa-miR-9500, hsa-miR-98-5p, hsa-miR-99a-5p, hsa-miR-99b-5p
